BIOCARTA_AT1R_PATHWAY
Homo sapiens, MSigDB 2026.2.Hs, BioCarta pathways

Angiotensin II mediated activation of JNK Pathway via Pyk2 dependent signaling. Ang II binding to AT1-R triggers the activation of Ca2+ signaling and PKC. The signal is then transmitted to the Pyk2 and further to the small G protein Rac1 but not Cdc42, although the direct activation of Rac1 by Pyk2 is not proved in this study. In turn, Rac1 activates a small G protein-activated kinase whose identity is still controversial, but one of which has been suggested to be PAK1. Finally, the JNK cascade, including MEKK1, SEK1, and JNK, is activated, causing induction of c-Jun gene via binding of ATF2 and c-Jun heterodimer to the junTRE2 site. Ang II is closely involved in the cardiac remodeling by stimulating synthesis of extracellular matrix proteins. It was recently found that expression of fibronectin by Ang II is transcriptionally regulated by AP-1 complex in cardiac fibroblasts. Collagenase gene containg AP-1 sites is also regulated by AP-1 components including c-Jun. AP-1 activity is also enhanced in Ang II-induced cardiac hypertrophy. Expression of ANF is regulated by AP-1 components.

Members (27):
MAPK1, GNAQ, MAP2K1, EGFR, PRKCB, PAK1, MAP3K1, CALM2, RAC1, SOS1, JUN, ELK1, ATF2, SHC1, MAP2K4, HRAS, CALM1, GRB2, RAF1, CALM3, AGT, AGTR1, MAP2K2, PTK2B, PRKCA,
MAPK3, MAPK8
